# regulation of response to wounding

Organism: Homo sapiens
Source: miEAA, miRPathDB GO Biological process mature

microRNAs (24):
- hsa-miR-145-5p
- hsa-miR-410-3p
- hsa-miR-18a-5p
- hsa-miR-30a-3p
- hsa-miR-224-5p
- hsa-miR-200a-3p
- hsa-miR-205-5p
- hsa-miR-130a-3p
- hsa-miR-143-3p
- hsa-miR-3201
- hsa-miR-585-3p
- hsa-miR-204-5p
- hsa-miR-203a-5p
- hsa-miR-152-3p
- hsa-miR-4791
- hsa-miR-29c-3p
- hsa-miR-9-5p
- hsa-miR-146a-5p
- hsa-miR-494-3p
- hsa-miR-29b-3p
- hsa-miR-29a-3p
- hsa-miR-1-3p
- hsa-miR-153-3p
- hsa-miR-125a-5p
